GO term: peptidyl-tRNA hydrolase activity
Species: Saccharomyces cerevisiae S288C
Database: Gene Ontology annotations
Description: Catalysis of the reaction: an N-acyl-L-alpha-aminoacyl-tRNA + H2O = an N-acyl-L-amino acid + a tRNA + H+.
Identifier: GO:0004045
Synonyms: aminoacyl-tRNA hydrolase reaction
Parent terms: is a carboxylic ester hydrolase activity; is a catalytic activity, acting on a tRNA
Aspect: molecular function
Evidence codes: IBA biological aspect of ancestor; IDA direct assay; IEA electronic annotation; IGI genetic interaction

Genes annotated directly (6):
- PTH1 (aminoacyl-tRNA hydrolase): enables, IGI with UniProtKB:P0A7D1 PMID:12475929; IDA PMID:12799450; IEA; IBA
- PTH2 (aminoacyl-tRNA hydrolase): enables, IGI with UniProtKB:P0A7D1 PMID:12475929; IDA PMID:12799450; IEA; IBA
- PTH4 (Pth4p): enables, IDA (part of mitochondrial translation) PMID:33686140; IBA
- RSO55 (Rso55p): enables, IDA (part of mitochondrial translation) PMID:33686140
- SUP45 (translation termination factor eRF1): enables, IDA PMID:34413231
- VMS1 (Vms1p): enables, IDA PMID:29632312
